Gene list: ACOT9
Species: Homo sapiens
Database: Harmonizome dataset Pathway Commons Protein-Protein Interactions
Description: acyl-CoA thioesterase 9. The protein encoded by this gene is a mitochondrial acyl-CoA thioesterase of unknown function. Two transcript variants encoding different isoforms have been found for this gene. [provided by RefSeq, Mar 2010] (NCBI Entrez Gene Database, 23597)
Link: http://www.ncbi.nlm.nih.gov/gene/23597
Set type: interacting protein
Association: protein-protein associations from low-throughput or high-throughput protein-protein interaction data
Measurement: association by data aggregation

Genes (694):
AARS2, AASS, ABCB7, ABCF1, ABT1, ACAD9, ACADVL, ACLY, ACTB, AFG3L2, AGBL1, AGK, AHCY, AIFM1, AIMP1, AIMP2, AKAP1, AKAP8, ALDH18A1, ALDH1B1, ALDH1L2, ALDH2, ALYREF, ANXA2, AP2A1,
AP2A2, AP2B1, AP2M1, APEX1, API5, ARRB1, ASF1A, ASPH, ATAD3A, ATAD3B, ATP5F1A, ATP5F1B, ATP5F1C, ATP5F1D, ATP5MG, ATP5PB, ATP5PD, AURKA, BCAS2, BYSL, C1QBP, CAPRIN1, CAVIN1, CAVIN3, CCAR1,
CCDC124, CCDC86, CCNT1, CCT2, CCT3, CCT4, CCT5, CCT6A, CCT7, CCT8, CDC42, CDC5L, CDK2AP1, CHCHD1, CHLSN, CIRBP, CKAP4, CKAP5, CLPB, CLPX, CLTC, CNP, COQ8A, COX4I1, CPSF1,
CPSF2, CPSF6, CPSF7, CPT1A, CPT2, CSDE1, CSNK2B, CSTF3, CWF19L1, DAB2, DAP3, DARS1, DAZAP1, DBR1, DBT, DDOST, DDRGK1, DDX1, DDX17, DDX18, DDX21, DDX23, DDX27, DDX28, DDX39B,
DDX3X, DDX46, DDX47, DDX5, DDX50, DDX54, DDX55, DDX56, DDX6, DHRS2, DHX15, DHX16, DHX30, DHX38, DHX9, DKC1, DLD, DNAJA3, DNAJC9, DPY30, DRG1, DUS3L, ECH1, ECI1, EEF1B2,
EEF1D, EEF1G, EFTUD2, EGFR, EHHADH, EIF2S1, EIF2S2, EIF2S3, EIF3A, EIF3B, EIF3C, EIF3D, EIF3E, EIF3F, EIF3G, EIF3H, EIF3I, EIF3K, EIF3L, EIF3M, EIF4A1, EIF4B, EIF4E, EIF4G1, EIF4H,
EIF5B, ELAVL1, EMG1, EML4, EPRS1, ERAL1, ERLIN2, ESF1, ETFA, EWSR1, EXOSC4, EXOSC5, EXOSC6, FAM120A, FAR1, FARP1, FARS2, FASTKD1, FASTKD2, FBL, FBXO6, FCHO2, FEN1, FGFBP1, FLAD1,
FN1, FUBP1, FUBP3, FUS, FXR1, G3BP1, G3BP2, GADD45GIP1, GEMIN5, GLDC, GLUD1, GNL3, GPKOW, GRB2, GRPEL1, GRSF1, GRWD1, GTF2I, GTF3C1, GTPBP1, GTPBP10, GUF1, H1-1, H1-10, H1-2,
H1-5, H3-3A, H4C6, HACD3, HADHA, HADHB, HARS2, HDHD5, HDLBP, HEXIM1, HEXIM2, HK1, HKDC1, HMGB1, HMGB2, HMGB3, HNF4A, HNRNPA0, HNRNPA1, HNRNPA2B1, HNRNPA3, HNRNPAB, HNRNPC, HNRNPD, HNRNPDL,
HNRNPF, HNRNPH1, HNRNPK, HNRNPL, HNRNPLL, HNRNPM, HNRNPR, HNRNPU, HNRNPUL2, HS2ST1, HSD17B10, HSD17B4, HSDL2, HSPA1B, HSPA8, HSPA9, HSPD1, HSPH1, IARS1, IFI16, IGF2BP1, IGF2BP2, IGF2BP3, IK, ILF2,
ILF3, IMMT, IMP3, IMPDH2, IQGAP1, ISCA1, KARS1, KCTD12, KHDRBS1, KHSRP, KPNA2, KPNB1, LARP1, LARP4, LARS1, LETM1, LONP1, LRPPRC, LRRC47, LRRC59, LSM14A, LUC7L, LUC7L2, LUC7L3, MALSU1,
MALT1, MAP4, MARCKS, MARK2, MARS1, MATR3, MCAT, MCCC2, MCM3, MCM5, MCU, ME2, METTL17, MICOS10, MICU1, MMAB, MMUT, MOGS, MOV10, MPHOSPH10, MRM1, MRM3, MRPL1, MRPL10, MRPL11,
MRPL12, MRPL13, MRPL14, MRPL15, MRPL16, MRPL17, MRPL18, MRPL19, MRPL2, MRPL20, MRPL21, MRPL22, MRPL24, MRPL27, MRPL28, MRPL3, MRPL32, MRPL37, MRPL39, MRPL4, MRPL40, MRPL41, MRPL43, MRPL44, MRPL46,
MRPL47, MRPL48, MRPL49, MRPL50, MRPL51, MRPL54, MRPL55, MRPL58, MRPL9, MRPS10, MRPS11, MRPS12, MRPS14, MRPS15, MRPS16, MRPS17, MRPS18A, MRPS18B, MRPS2, MRPS21, MRPS22, MRPS23, MRPS24, MRPS25, MRPS26,
MRPS27, MRPS28, MRPS30, MRPS31, MRPS34, MRPS35, MRPS5, MRPS6, MRPS7, MRPS9, MRRF, MTDH, MTFMT, MTG1, MTIF2, MTPAP, MTRES1, MTREX, MYBBP1A, MYO16, MYO6, NARS1, NAT10, NCAPD3, NDUFA13,
NDUFA9, NDUFAF3, NDUFS1, NDUFS2, NDUFS3, NDUFS8, NDUFV1, NELFA, NELFB, NELFCD, NELFE, NGRN, NIPSNAP1, NME1, NME2, NME4, NMT1, NOA1, NOC3L, NOC4L, NOLC1, NONO, NOP14, NOP16, NOP53,
NOP56, NOP9, NPM1, NSUN2, NSUN4, NUCLEOLIN, NUDT21, NUP155, OAT, OXA1L, P4HB, PABPC1, PABPN1, PARS2, PCBP1, PCCB, PDK3, PECR, PEG10, PEG3, PES1, PGAM5, PGD, PHB1, PHB2,
PHF5A, PIP4K2A, PKP3, PLK1, PLOD1, PLRG1, PMPCA, PMPCB, PNPLA6, PNPT1, POLD1, POLDIP2, POLR1A, POLR1C, POLR1G, POLR2A, POLR2B, POLR2C, POLR2E, POLR2I, POLR3A, POLR3C, POLR3D, POLRMT, POP1,
POP5, PPP1CA, PPP1R10, PRDX1, PRDX4, PRDX5, PRKDC, PRMT1, PRORP, PRP4K, PRPF19, PRPF3, PRPF4, PRPF6, PRPF8, PRRC2C, PSPC1, PTCD1, PTCD3, PTRH2, PUS1, PUS7, PUSL1, PYCR1, PYCR2,
PYCR3, QARS, RARS1, RARS2, RBBP4, RBFA, RBM10, RBM14, RBM17, RBM26, RBM3, RBM39, RBM42, RBMX, RCC1, RCC1L, RNMT, RPL10, RPL15, RPL17, RPL18, RPL19, RPL21, RPL22, RPL23,
RPL23A, RPL24, RPL26, RPL26L1, RPL27, RPL27A, RPL3, RPL31, RPL32, RPL35, RPL38, RPL4, RPL5, RPL6, RPL7, RPL7A, RPL8, RPLP1, RPLP2, RPN1, RPP30, RPS10, RPS11, RPS12, RPS13,
RPS14, RPS15, RPS15A, RPS17, RPS18, RPS2, RPS23, RPS24, RPS25, RPS26, RPS27, RPS28, RPS29, RPS3, RPS3A, RPS4X, RPS4Y1, RPS6, RPS7, RPS8, RPS9, RPSA, RPUSD3, RPUSD4, RRP12,
RRS1, RSL1D1, RTCA, RTCB, RTRAF, SARS2, SART1, SCAF4, SDHA, SEC23B, SEC24B, SERBP1, SF3A1, SF3A3, SF3B1, SF3B2, SF3B3, SF3B4, SF3B5, SFPQ, SFXN1, SGPL1, SHMT2, SLC1A3, SLC25A1,
SLC25A10, SLC25A11, SLC25A12, SLC25A13, SLC25A18, SLC25A3, SLC25A4, SLC25A5, SLC25A6, SLC3A2, SLIRP, SLTM, SMARCC1, SMU1, SND1, SNRNP200, SNRNP70, SNRPA, SNRPA1, SNRPB2, SNRPC, SNRPD1, SNRPD2, SNRPD3, SNRPE,
SNU13, SOX15, SPATS2L, SRP14, SRP9, SRPRA, SRPRB, SRSF1, SRSF2, SRSF3, SRSF4, SRSF5, SRSF6, SRSF7, SRSF9, SSB, SSBP1, STOML2, STRAP, SUB1, SUCLA2, SUPV3L1, SYNCRIP, TAF15, TARDBP,
TARS2, TCP1, TECR, TEFM, TFAM, TFB1M, TFB2M, TFPI, THBS1, THNSL1, THRAP3, TIMM21, TJP1, TJP2, TMEM109, TMEM214, TMLHE, TOP1, TOX4, TRIM28, TRIO, TRMT10C, TRMT112, TRMT2A, TRMT6,
TRMT61A, TRUB2, TSLIG3A, TSLIG3B, TSN, TSR1, TUBA1C, TUBA4A, TUBB, TUFM, TWNK, U2AF1, U2AF2, U2SURP, UBA52, UBAP2L, UBC, UBD, UFL1, UQCRC1, UQCRC2, UQCRFS1, USP10, USP39, USP7,
UTP14A, UTP3, VARS2, VDAC1, VDAC3, XRCC5, XRCC6, XRN2, YARS2, YLPM1, YME1L1, ZC3H11A, ZC3H15, ZC3H4, ZC3HAV1, ZCCHC3, ZFP91, ZFR, ZNF787
